# FYN (FYN proto-oncogene, Src family tyrosine kinase)

Organism: Homo sapiens
Source: KEA3, prePPI library
Content: binding partners predicted by PrePPI

Interacting proteins (3165):
A2M, AAAS, AAK1, AAMP, AANAT, ABAT, ABCA4, ABCE1, ABCG1, ABI1, ABI2, ABI3, ABI3BP, ABL1, ABL2, ABLIM1, ABT1, ABTB1, ACBD3, ACIN1, ACKR3, ACOT11, ACP1, ACR, ACSL4,
ACTA1, ACTB, ACTC1, ACTN1, ACTR3, ACVR1, ACVR1B, ACVR1C, ACVR2A, ACVR2B, ACVRL1, ACY3, ADA, ADAM10, ADAM15, ADAM17, ADAM2, ADAM22, ADAM23, ADAM9, ADAMTS13, ADCY1, ADCY3, ADCY4, ADCY7,
ADD1, ADD2, ADD3, ADGB, ADGRB1, ADGRE5, ADGRL1, ADGRV1, ADH6, ADIPOQ, ADNP, ADORA1, ADORA2A, ADRA1B, ADRB1, ADRB2, ADRB3, AEN, AFF2, AGER, AGGF1, AGO2, AGRP, AGT, AGTR1,
AGTR2, AHI1, AIMP1, AIPL1, AIRE, AJUBA, AKAP11, AKAP13, AKAP17A, AKAP6, AKAP7, AKT1, AKT2, AKT3, AKTIP, ALB, ALCAM, ALDH1A3, ALDH7A1, ALDOA, ALK, ALMS1, ALPK1, ALPK2, ALS2,
ALX1, AMIGO1, AMPH, ANAPC2, ANGPT2, ANGPTL4, ANK2, ANKFY1, ANKK1, ANKLE2, ANKRD12, ANKRD17, ANKRD44, ANKRD6, ANKS1B, ANLN, ANP32B, ANTXR1, ANXA3, ANXA6, ANXA7, AP1M1, AP2A1, AP2B1, AP2M1,
APAF1, APBA1, APBA2, APBB1, APBB1IP, APC, APLP1, APOA1, APOBEC3C, APOE, APOL5, APP, AQP1, AR, ARAF, ARAP1, ARAP3, ARHGAP10, ARHGAP15, ARHGAP17, ARHGAP26, ARHGAP27, ARHGAP31, ARHGAP32, ARHGAP33,
ARHGAP35, ARHGAP4, ARHGAP42, ARHGAP5, ARHGAP6, ARHGAP9, ARHGDIA, ARHGDIB, ARHGEF1, ARHGEF10, ARHGEF11, ARHGEF12, ARHGEF16, ARHGEF18, ARHGEF19, ARHGEF2, ARHGEF26, ARHGEF37, ARHGEF38, ARHGEF4, ARHGEF5, ARHGEF6, ARHGEF7, ARHGEF9, ARID5B,
ARL13B, ARMC8, ARNT, ARRB1, ARRB2, ARSA, ARX, ASAP1, ASAP2, ASB16, ASCL1, ASNS, ASPH, ASPHD1, ASPHD2, ASPM, ASPN, ASTN1, ATF7IP, ATG16L1, ATL1, ATM, ATMIN, ATN1, ATP10A,
ATP11B, ATP1A2, ATP1B1, ATP1B2, ATP1B3, ATP2A1, ATP2A2, ATP2B1, ATP2B2, ATP2B3, ATP2B4, ATP2C1, ATP5MC3, ATP6V0A1, ATP6V0A2, ATP6V0A4, ATP6V0C, ATP6V0D1, ATP6V1H, ATP7A, ATR, ATRX, ATXN1, ATXN2L, ATXN7,
AURKA, AURKB, AURKC, AVP, AXIN1, AXIN2, AXL, AZU1, B2M, B3GNT2, B4GALT1, BACC1, BACE1, BACE2, BAG4, BAG5, BAG6, BAIAP2, BAIAP2L1, BAIAP2L2, BAMBI, BANF1, BANK1, BARHL1, BARHL2,
BAZ2A, BBS1, BBS2, BBS4, BBS7, BCAN, BCAP31, BCAR1, BCAR3, BCHE, BCKDK, BCL10, BCL11A, BCL11B, BCL2, BCL2L1, BCL3, BCL6, BCL9L, BCOR, BCR, BDKRB1, BDNF, BECN1, BIN1,
BIRC2, BLK, BLM, BLNK, BMP1, BMP2, BMP2K, BMP4, BMP8B, BMPER, BMPR1A, BMPR1B, BMPR2, BMX, BRAF, BRAT1, BRCA1, BRCA2, BRD4, BRPF3, BRS3, BRSK2, BSPRY, BSX, BTBD7,
BTD, BTG2, BTK, BTLA, BTN3A3, BTRC, BUB1, BUB1B, C1QA, C1QB, C1QC, C1QL1, C1QTNF2, C1R, C1RL, C1S, C2, C2CD2, C2CD3, C2CD4A, C2CD4B, C2CD5, C3, C3AR1, C4BPA,
C4BPB, C5, C5AR1, C6, C7, C7orf25, C8A, C8B, C8G, C8orf33, C9, CABP4, CACHD1, CACNA1A, CACNA1B, CACNA1C, CACNA1D, CACNA1E, CACNA1F, CACNA1G, CACNA1I, CACNA1S, CACNA2D1, CACNA2D2, CACNA2D3,
CACNA2D4, CACNB1, CACNB2, CACNB3, CACNB4, CACNG5, CAD, CADM1, CALB1, CALCOCO2, CALCRL, CALHM1, CAMK1, CAMK1D, CAMK2A, CAMK2B, CAMK2D, CAMK2G, CAMK4, CAMKK1, CAMKK2, CAND1, CAP1, CAP2, CAPN10,
CAPZA2, CARD11, CARD8, CARD9, CARHSP1, CARM1, CARTPT, CASK, CASKIN1, CASP1, CASP3, CASP6, CASP7, CASP8, CASR, CASS4, CAST, CAT, CATSPER1, CATSPER2, CATSPER3, CATSPER4, CAV1, CAV3, CBL,
CBLB, CBLC, CBLIF, CBLL1, CCDC8, CCDC88A, CCK, CCKBR, CCL2, CCL21, CCL26, CCL5, CCL8, CCM2, CCN2, CCNA2, CCNB1, CCND1, CCND2, CCND3, CCNE1, CCNF, CCNG1, CCNK, CCNL2,
CCNT1, CCNT2, CCNY, CCR10, CCR2, CCR3, CCR4, CCR7, CD19, CD1D, CD2, CD200R1, CD209, CD226, CD244, CD247, CD27, CD274, CD276, CD28, CD2AP, CD36, CD37, CD38, CD3D,
CD3E, CD3G, CD4, CD40, CD40LG, CD44, CD46, CD47, CD48, CD5, CD55, CD6, CD63, CD7, CD74, CD79A, CD79B, CD80, CD81, CD83, CD86, CD8A, CD8B, CD9, CD93,
CD96, CDC14A, CDC25C, CDC27, CDC37, CDC42BPA, CDC42BPB, CDC42BPG, CDC42EP1, CDC42EP2, CDC42EP3, CDC42EP4, CDC42EP5, CDC42SE1, CDC42SE2, CDC7, CDCP1, CDH1, CDH13, CDH2, CDH23, CDH4, CDK1, CDK10, CDK11A,
CDK11B, CDK12, CDK13, CDK14, CDK16, CDK17, CDK18, CDK2, CDK3, CDK4, CDK5, CDK5R1, CDK5R2, CDK5RAP1, CDK5RAP2, CDK5RAP3, CDK6, CDK8, CDK9, CDKL1, CDKL2, CDKL3, CDKL5, CDKN1A, CDKN2A,
CDKN2C, CDKN2D, CDO1, CEBPA, CELA1, CELA2A, CELF2, CELF3, CELSR1, CELSR2, CELSR3, CENPA, CENPV, CEP120, CEP170, CEP43, CEP97, CER1, CERT1, CFAP36, CFB, CFD, CFDP1, CFH, CFHR1,
CFHR5, CFI, CFL1, CFLAR, CFP, CHAF1A, CHD6, CHD7, CHEK1, CHRFAM7A, CHRNA10, CHRNA3, CHRNA4, CHRNA7, CHRNA9, CHRNB2, CHST10, CHUK, CILK1, CIT, CKAP5, CKB, CLASP2, CLCA1, CLCF1,
CLEC10A, CLEC2L, CLEC4A, CLEC7A, CLIC4, CLIC5, CLIP4, CLK1, CLK2, CLK3, CLK4, CLN3, CLN8, CLNK, CLNS1A, CLPTM1, CLRN1, CLTC, CLU, CMA1, CNGA2, CNGB1, CNKSR3, CNN1, CNN2,
CNN3, CNR1, CNR2, CNTF, CNTFR, CNTN1, CNTN2, CNTN4, CNTN5, CNTN6, CNTNAP1, COBL, COCH, COG7, COL11A1, COL11A2, COL14A1, COL18A1, COL1A1, COL20A1, COL2A1, COL4A2, COL4A3, COL5A1, COL6A2,
COLEC12, COMT, COPB1, COPS3, COQ10A, CORO1A, COX4I1, CPEB2, CPEB4, CPNE2, CPNE8, CPSF6, CPT1A, CR1, CR2, CRACR2A, CREB1, CREB3L2, CREBBP, CRH, CRHBP, CRIP3, CRIPTO, CRK, CRKL,
CRP, CRTAM, CRTC3, CRYAB, CRYM, CSDE1, CSF1, CSF1R, CSF2, CSF2RB, CSGALNACT1, CSK, CSMD2, CSNK1A1, CSNK1D, CSNK1E, CSNK1G1, CSNK1G2, CSNK1G3, CSNK2A1, CSNK2A2, CSNK2A3, CST3, CTBP1, CTCF,
CTHRC1, CTLA4, CTNNA1, CTNNA2, CTNNB1, CTNNBIP1, CTNND1, CTNND2, CTRB1, CTRB2, CTRL, CTSB, CTSG, CTSH, CTSS, CTSW, CTTN, CUL1, CUL2, CUL3, CUL4A, CUL5, CUL9, CUTC, CUZD1,
CX3CL1, CX3CR1, CXADR, CXCL10, CXCL12, CXCL13, CXCL8, CXCR4, CXCR5, CYB5R4, CYBB, CYFIP1, CYLD, CYP7B1, CYSLTR1, DAAM1, DAAM2, DAB1, DAB2, DAG1, DAPK1, DAPK2, DAPK3, DAPP1, DAXX,
DBH, DBN1, DBNL, DCAF1, DCBLD2, DCC, DCDC2, DCLK1, DCLK2, DCLK3, DCN, DCTN1, DCUN1D3, DCX, DDB1, DDB2, DDOST, DDR1, DDR2, DDX39B, DDX3X, DDX41, DENND1A, DENND1B, DENND4C,
DENND5A, DENND6A, DERL1, DGCR8, DGKD, DGKZ, DHRS2, DHX9, DIAPH1, DIPK1A, DIPK1B, DISC1, DKK1, DLC1, DLG1, DLG2, DLG3, DLG4, DLGAP1, DLGAP2, DLGAP3, DLGAP4, DLL3, DLL4, DLX1,
DLX2, DLX4, DLX5, DMBT1, DMBX1, DMD, DMPK, DNAH1, DNAI2, DNAJA1, DNAJA2, DNAJA3, DNAJA4, DNASE1L2, DNER, DNM1, DNM2, DNM3, DNMBP, DOCK1, DOCK10, DOCK11, DOCK2, DOCK3, DOCK4,
DOCK5, DOCK7, DOK1, DOK2, DOK3, DOK4, DPH5, DPYSL2, DRD1, DRD2, DRD3, DRD5, DRP2, DSCAM, DSCAML1, DUSP1, DUSP15, DUSP3, DUSP6, DVL1, DYNLRB1, DYNLT1, DYRK1A, DYRK1B, DYRK2,
E2F1, EBI3, ECM2, ECSIT, EDA, EDA2R, EDEM3, EDNRA, EDNRB, EEF1E1, EEF2K, EFEMP1, EFNA1, EFNA2, EFNA5, EFNB1, EFNB2, EFNB3, EFS, EGF, EGFL7, EGFR, EGR1, EGR2, EHBP1,
EHD4, EHMT2, EIF2AK1, EIF2AK2, EIF2AK3, EIF2B2, EIF2B4, EIF2S1, EIF4A2, EIF4E, EIF4G3, EIF4H, EIF5A, EIF5A2, EIF5AL1, ELANE, ELAVL1, ELAVL4, ELF1, ELF4, ELK3, ELMO1, EML2, EML5, EMX1,
EMX2, ENAH, ENG, ENO1, ENPP2, EOMES, EP300, EPB41L3, EPB41L5, EPB42, EPHA1, EPHA10, EPHA2, EPHA3, EPHA4, EPHA5, EPHA6, EPHA7, EPHA8, EPHB1, EPHB2, EPHB3, EPHB4, EPHB6, EPN2,
EPO, EPOR, EPS15, EPS8, EPS8L2, EPS8L3, ERBB2, ERBB3, ERBB4, ERCC3, ERCC4, ERCC8, ERMN, ERN1, ERN2, ERRFI1, ESPN, ESR1, ESR2, ESRRA, ESYT1, ESYT2, ETS1, EVA1C, EVL,
EVX1, EXT1, EXTL3, EYA1, EYA2, EYA3, EZR, F10, F2, F2R, F2RL2, F3, F7, F8A1, F9, FAF1, FAF2, FAM110A, FANCA, FARP2, FAS, FASLG, FBLIM1, FBLN1, FCER1A,
FCER2, FCGR2A, FCGR2B, FCGR2C, FCHSD1, FCHSD2, FCN2, FCRL3, FER, FERMT1, FERMT2, FERMT3, FES, FEZ2, FEZF1, FGD1, FGD2, FGD3, FGD4, FGD5, FGD6, FGF1, FGF10, FGF13, FGF16,
FGF19, FGF2, FGF3, FGF7, FGFR1, FGFR2, FGFR3, FGFR4, FGR, FHAD1, FHL2, FIGNL1, FKBP1A, FKBP1B, FKBP8, FKBPL, FLI1, FLNA, FLNC, FLOT1, FLOT2, FLT1, FLT3, FLT4, FMN1,
FMNL1, FMNL3, FN1, FNBP1, FNBP1L, FNBP4, FNDC1, FOS, FOSL1, FOXA2, FOXF1, FOXF2, FOXJ1, FOXO1, FOXO3, FOXO4, FOXP2, FOXP3, FRK, FRMD4A, FRMD4B, FRS2, FST, FSTL1, FSTL3,
FTH1, FTL, FTMT, FUT8, FYB1, FYCO1, FYN, FYRD1, FZD4, FZD9, G3BP1, GAB1, GAB2, GAB3, GABBR1, GABRA5, GAD1, GADD45B, GAK, GAL, GALNT1, GALNT2, GALNT3, GALR2, GAREM1,
GAS2, GAS7, GATA2, GATA3, GBF1, GBP2, GBX2, GCFC2, GCLC, GCM1, GDF10, GDF11, GDF9, GDNF, GEM, GFI1, GFRA3, GGH, GH1, GHR, GHRH, GHRHR, GHRL, GHSR, GIMAP5,
GIN1, GIT2, GJA1, GJA10, GJA3, GJA4, GJB2, GJB3, GJB6, GJC1, GJC3, GLI1, GLI2, GLI3, GLMN, GLP1R, GLRA1, GM2A, GNA11, GNA12, GNA13, GNAI2, GNAO1, GNAQ, GNAS,
GNAT1, GNAT2, GNB1, GNB2, GNB4, GNG2, GNGT2, GNRH1, GNS, GOLGA4, GP1BA, GP6, GPAM, GPR183, GPR45, GPR55, GPR63, GPR65, GPX1, GPX2, GRAP, GRAP2, GRAPL, GRB10, GRB14,
GRB2, GREM1, GRIA1, GRIA2, GRIA4, GRIK1, GRIN1, GRIN2A, GRIN2B, GRIN2D, GRIN3A, GRK1, GRK2, GRK3, GRK4, GRK5, GRK6, GRK7, GRM1, GRM4, GRM6, GRM7, GRPR, GRXCR1, GSC,
GSDME, GSK3A, GSK3B, GSN, GSTP1, GSTZ1, GTF2A2, GTF2B, GTF2H2, GTF3A, GTPBP4, GUCA1B, GUCY2C, GUCY2D, GUCY2F, GZMA, GZMB, GZMH, GZMK, GZMM, H2AX, HACE1, HAVCR2, HBEGF, HCFC1,
HCK, HCLS1, HCN2, HCN4, HCRTR1, HCRTR2, HDAC1, HDAC2, HDAC4, HDAC5, HDAC6, HDAC7, HDAC9, HDGFL3, HEG1, HELLS, HELT, HERC2, HERPUD1, HERPUD2, HESX1, HEXB, HGF, HGS, HHEX,
HID1, HIF1A, HIP1, HIPK1, HIPK2, HIPK3, HIPK4, HLA-A, HLA-C, HLA-DOA, HLA-DRA, HLX, HMCN1, HMGA1, HMGB1, HMGB2, HMX2, HMX3, HNF1A, HNRNPA1, HNRNPK, HNRNPR, HOMER1, HOOK3, HOXA1,
HOXA13, HOXA2, HOXA5, HOXB1, HOXB2, HOXB5, HOXB8, HOXC10, HOXC11, HOXC8, HOXD1, HOXD10, HOXD13, HRAS, HRH3, HS3ST5, HSF1, HSH2D, HSP90AA1, HSP90AB1, HSP90B1, HSPA1L, HSPA4, HSPA5, HSPA8,
HSPB1, HSPB2, HSPB6, HSPB7, HSPB8, HSPD1, HSPG2, HTR1A, HTR1B, HTR2A, HTR6, HTRA2, HTT, HUS1, HVCN1, IAPP, IBTK, ICAM1, ICOS, ICOSLG, IDO1, IFIH1, IFITM3, IFNAR1, IFNAR2,
IFNG, IFNGR1, IFNGR2, IFNL1, IFNLR1, IFT172, IFT88, IGBP1, IGF1, IGF1R, IGF2R, IGFBP2, IGFBP3, IGFBP5, IGFBP7, IGHMBP2, IGSF6, IKBKB, IKBKG, IKZF1, IKZF3, IL10, IL10RA, IL10RB, IL11,
IL12A, IL12B, IL12RB1, IL12RB2, IL13, IL13RA1, IL15, IL16, IL18, IL18R1, IL1A, IL1B, IL1RAPL1, IL2, IL20, IL20RB, IL21, IL21R, IL22RA2, IL23A, IL27RA, IL2RA, IL2RB, IL2RG, IL3,
IL31RA, IL3RA, IL4, IL4R, IL5, IL6, IL6R, IL6ST, IL7, IL7R, ILK, INHBA, INPP4A, INPP5D, INPPL1, INS, INSR, INSRR, INTS3, INTS6L, IPO5, IRAK1, IRAK2, IRAK3, IRAK4,
IRF1, IRF3, IRF4, IRF7, IRF8, IRF9, IRGQ, IRS1, IRS2, ISG15, ISL2, ISLR2, ITCH, ITGA1, ITGA11, ITGA2, ITGA4, ITGA5, ITGA6, ITGA7, ITGA8, ITGAL, ITGAM, ITGAV, ITGB1,
ITGB1BP1, ITGB2, ITGB3, ITGB4, ITGB6, ITK, ITM2C, ITPKB, ITPR1, ITPR2, ITPR3, ITSN1, ITSN2, IVNS1ABP, JAG1, JAG2, JAK1, JAK2, JAK3, JAM3, JARID2, JPH1, JPH2, JPH3, JPH4,
JRKL, JUN, JUNB, JUP, KALRN, KAT2A, KAT2B, KAT5, KATNA1, KBTBD2, KCNA2, KCNA3, KCNA4, KCNA5, KCNC1, KCND2, KCND3, KCNE1, KCNIP2, KCNIP3, KCNJ6, KCNK3, KCNMA1, KCNMB4, KCNQ1,
KCNQ4, KCNRG, KCNT2, KCTD10, KCTD12, KCTD13, KCTD17, KCTD18, KCTD20, KCTD5, KCTD6, KDM1A, KDM6B, KDM7A, KDR, KHDRBS1, KIDINS220, KIF13B, KIN, KIR2DL1, KIT, KITLG, KLC1, KLF10, KLF12,
KLF2, KLF4, KLF6, KLF7, KLF9, KLHL10, KLHL20, KLHL24, KLHL6, KLHL7, KLK1, KLK12, KLK13, KLK14, KLK2, KLK3, KLK4, KLK5, KLK6, KLK7, KLK8, KLKB1, KLRK1, KMT2B, KMT2E,
KPNA1, KPNA2, KPTN, KRAS, KRIT1, KRT1, KSR1, KSR2, L1CAM, L3MBTL1, L3MBTL3, LAG3, LALBA, LAMA2, LAMA3, LAMA4, LAMB1, LAMB2, LAMC1, LASP1, LAT, LAT2, LATS1, LATS2, LAX1,
LBP, LCK, LCN2, LCP1, LCP2, LDB1, LDLR, LEF1, LEP, LEPR, LGALS1, LHCGR, LHFPL5, LHX1, LHX4, LHX5, LHX6, LHX8, LIF, LIFR, LIG4, LILRB1, LIMA1, LIMD2, LIMK1,
LIMK2, LINGO1, LMBRD1, LMO2, LMOD3, LMTK1, LMTK2, LMTK3, LMX1A, LMX1B, LOXHD1, LRBA, LRCH1, LRCH3, LRP2, LRP5, LRP6, LRP8, LRRC17, LRRC47, LRRC4C, LRRC8A, LRRK1, LRRK2, LRRN3,
LRTOMT, LTBP1, LTBP2, LTBP4, LTBR, LTK, LXN, LY6D, LY96, LYN, LYST, LYZ, LYZL1, LYZL6, MADCAM1, MADD, MAEL, MAG, MAGI2, MAGI3, MAGT1, MAK, MAL, MALT1, MAMDC2,
MAN2B1, MAOB, MAP1B, MAP1S, MAP2, MAP2K1, MAP2K2, MAP2K3, MAP2K4, MAP2K5, MAP2K6, MAP2K7, MAP3K1, MAP3K10, MAP3K11, MAP3K12, MAP3K13, MAP3K14, MAP3K19, MAP3K2, MAP3K20, MAP3K21, MAP3K3, MAP3K4, MAP3K5,
MAP3K6, MAP3K7, MAP3K8, MAP3K9, MAP4K1, MAP4K2, MAP4K3, MAP4K4, MAP4K5, MAP6D1, MAP7D1, MAPK1, MAPK10, MAPK11, MAPK12, MAPK14, MAPK15, MAPK3, MAPK4, MAPK6, MAPK7, MAPK8, MAPK8IP1, MAPK8IP2, MAPK8IP3,
MAPK9, MAPKAPK2, MAPKAPK3, MAPKAPK5, MAPKBP1, MAPRE1, MAPT, MARK1, MARK2, MARK3, MARK4, MARVELD2, MAS1, MASP1, MASP2, MAST1, MAST2, MAST3, MAST4, MASTL, MATK, MATR3, MAVS, MBD4, MBD5,
MBIP, MBL2, MBP, MC4R, MCAM, MCC, MCF2L, MCHR1, MCL1, MCOLN1, MCOLN2, MDGA1, MDGA2, MDM2, MED1, MED14, MED28, MELK, MEN1, MEPE, MERTK, MET, METTL16, MEX3B, MFGE8,
MFHAS1, MGAT2, MGP, MIA, MIA2, MIA3, MIB1, MICA, MICAL3, MICB, MID1, MIER1, MIF, MINK1, MITF, MIXL1, MKI67, MKKS, MKNK1, MKNK2, MLH1, MLKL, MMGT1, MMP1, MMP14,
MMP20, MMP9, MMS19, MNMIP1, MNX1, MOB1B, MOG, MORC2, MORC3, MOS, MOSPD3, MPDZ, MPP1, MPP3, MPP7, MRE11, MRGPRX2, MRPL44, MRPS35, MRPS9, MS4A1, MSH6, MSN, MSR1, MST1R,
MSTN, MSX1, MTHFD1L, MTMR3, MTMR9, MTOR, MTPN, MTSS1, MUSK, MVB12B, MYC, MYCBP2, MYCBPAP, MYH10, MYH14, MYH9, MYLIP, MYLK, MYLK2, MYLK3, MYLK4, MYO15A, MYO15B, MYO18A, MYO1E,
MYO3A, MYO7A, MYO7B, MYOD1, MYOF, MYRF, NAA10, NAA16, NAA50, NAB1, NAB2, NABP1, NABP2, NAPA, NAV1, NBEA, NBN, NBR1, NCAM1, NCAN, NCF1, NCF1B, NCF2, NCF4, NCK1,
NCK2, NCKAP5, NCKIPSD, NCOA1, NCOR1, NCOR2, NCR3, NCS1, NDEL1, NDFIP1, NDFIP2, NDN, NDNF, NDP, NDRG1, NDST1, NDUFB9, NDUFS4, NEB, NEBL, NECTIN1, NECTIN2, NEDD4, NEDD4L, NEDD9,
NEK1, NEK11, NEK2, NEK3, NEK4, NEK6, NEK7, NEK8, NEK9, NELFB, NEO1, NETO1, NEU2, NEUROD2, NEUROD4, NEUROG2, NEXN, NF1, NF2, NFAM1, NFASC, NFE2L2, NFKB1, NFKB2, NFKBIA,
NFKBIB, NFKBID, NFS1, NFX1, NGEF, NGF, NGFR, NHEJ1, NHERF1, NIBAN1, NID1, NID2, NIM1K, NIPA1, NIPA2, NIPAL1, NIPAL4, NIPBL, NISCH, NKX2-1, NKX2-2, NKX2-3, NKX2-5, NKX2-6, NKX6-1,
NLGN3, NLK, NLRC3, NLRC4, NLRP12, NME2, NMI, NMT1, NMT2, NMU, NMUR2, NOD1, NOD2, NODAL, NOG, NOS1, NOS1AP, NOS3, NOSTRIN, NOTCH1, NOTCH2, NOTCH3, NOTCH4, NOVA1, NOX1,
NOX3, NOX4, NOX5, NOXA1, NOXO1, NPAS2, NPFFR2, NPHP1, NPHS1, NPM1, NPR1, NPR2, NPR3, NPTN, NPTX1, NPVF, NPY, NPY1R, NPY4R, NPY5R, NR0B1, NR2C2, NR2E3, NR2F1, NR2F2,
NR2F6, NR3C1, NR4A2, NR4A3, NR5A1, NRAS, NRBP1, NRBP2, NRCAM, NRDC, NRP1, NRP2, NRTN, NSF, NTAN1, NTF3, NTF4, NTM, NTN1, NTN3, NTN4, NTNG1, NTRK1, NTRK2, NTRK3,
NUAK1, NUAK2, NUB1, NUMB, NUMBL, NUP85, OGA, OMG, ONECUT1, OPHN1, OPN1LW, OPN1MW, OPN1SW, OPN3, OPN5, OPRD1, OPRM1, OPRPN, ORAI1, ORC1, OS9, OSM, OSMR, OSTF1, OTOA,
OTOF, OTOG, OTOP1, OTOR, OTP, OTX1, OTX2, OXSR1, OXT, OXTR, P2RX2, P2RX4, P2RX7, P2RY1, P2RY12, P2RY2, P4HA1, P4HA2, PACS1, PACSIN1, PACSIN2, PACSIN3, PAFAH1B1, PAG1, PAICS,
PAK1, PAK2, PAK3, PAK4, PAK5, PALM, PALM2AKAP2, PALMD, PALS1, PALS2, PAMR1, PAPPA, PARD3, PARD6B, PARG, PARP1, PARP11, PARP9, PARVB, PATZ1, PAWR, PAX1, PAX2, PAX3, PAX6,
PAX7, PBX1, PCBP2, PCDH15, PCDH18, PCDH9, PCM1, PCSK5, PDC, PDCD1LG2, PDCD6IP, PDCL, PDCL3, PDE1B, PDE3B, PDE4D, PDE5A, PDE6B, PDE6C, PDGFA, PDGFB, PDGFC, PDGFD, PDGFRA, PDGFRB,
PDIA2, PDIK1L, PDK1, PDK2, PDK3, PDK4, PDLIM5, PDLIM7, PDPK1, PDPK2P, PDPN, PDSS2, PEAK1, PEAR1, PEBP1, PECAM1, PELI1, PEMT, PENK, PEX13, PEX2, PEX5, PEX7, PF4, PGAP1,
PGF, PGLYRP1, PGLYRP2, PGLYRP4, PHACTR3, PHF20L1, PHKG1, PHKG2, PHLDB2, PHOX2B, PIAS1, PIAS2, PIAS3, PICALM, PIK3AP1, PIK3C2B, PIK3CA, PIK3R1, PIK3R2, PIK3R3, PIK3R4, PILRA, PIM1, PIM2, PIM3,
PINK1, PIP4K2A, PIP5K1C, PITPNA, PITPNM1, PITX1, PJA2, PJVK, PKD1, PKD2, PKDCC, PKIA, PKM, PKN1, PKN2, PKN3, PKNOX1, PLA2G10, PLA2G1B, PLA2G4A, PLAGL1, PLAT, PLAU, PLAUR, PLCB1,
PLCB2, PLCG1, PLCG2, PLCZ1, PLD1, PLD2, PLEK, PLEKHA1, PLEKHB1, PLEKHG2, PLEKHO1, PLEKHO2, PLIN2, PLK1, PLK2, PLK3, PLK4, PLOD3, PLP1, PLPP1, PLPPR1, PLPPR4, PLS3, PLSCR1, PLSCR3,
PLXNA1, PLXNA2, PLXNA3, PLXNB1, PLXNB2, PMCH, PML, PMS2, PNCK, PNKP, PNP, POLB, POLD1, POLD3, POLH, POLR3C, POLR3F, POLR3G, POMK, POPDC1, POU2F3, POU3F1, POU3F3, POU3F4, POU4F1,
POU4F2, POU4F3, POU6F1, POU6F2, PPARD, PPARG, PPARGC1A, PPARGC1B, PPEF1, PPEF2, PPM1L, PPP1R12A, PPP1R13B, PPP1R18, PPP1R2, PPP1R3D, PPP1R9B, PPP2CA, PPP2R1A, PPP2R3B, PPP3CA, PPP4R1, PRAG1, PRAM1, PRDM16,
PRDM2, PRDM6, PRDX2, PREX1, PRF1, PRICKLE3, PRKAA1, PRKAA2, PRKACA, PRKACB, PRKACG, PRKAR1A, PRKAR1B, PRKAR2A, PRKAR2B, PRKCA, PRKCB, PRKCD, PRKCE, PRKCG, PRKCH, PRKCI, PRKCQ, PRKCSH, PRKCZ,
PRKD1, PRKD2, PRKD3, PRKDC, PRKG1, PRKG2, PRKN, PRKRA, PRKX, PRKY, PRLHR, PRLR, PRMT2, PRMT6, PRMT7, PROC, PROK2, PROP1, PROX1, PROZ, PRP4K, PRSS1, PRSS12, PRSS2, PRSS3,
PRSS3P2, PRSS8, PRTG, PRTN3, PRUNE2, PRX, PSEN1, PSEN2, PSIP1, PSKH1, PSKH2, PSMA3, PSMB10, PSMB2, PSMB4, PSMB5, PSMB6, PSMB7, PSMB8, PSMB9, PSMD4, PSPH, PSPN, PSTPIP1, PTCH1,
PTEN, PTGS2, PTK2, PTK2B, PTK6, PTK7, PTN, PTP4A1, PTP4A2, PTPN1, PTPN11, PTPN12, PTPN14, PTPN18, PTPN2, PTPN21, PTPN22, PTPN23, PTPN3, PTPN4, PTPN5, PTPN6, PTPN7, PTPN9, PTPRA,
PTPRC, PTPRE, PTPRF, PTPRG, PTPRH, PTPRK, PTPRM, PTPRN, PTPRN2, PTPRO, PTPRR, PTPRS, PTPRU, PTPRZ1, PVR, PWWP2A, PXDN, PXK, PXN, PYGO2, PYY, QKI, R3HDM1, RAB23, RAB27A,
RAB3A, RAB6A, RAC2, RACK1, RAD18, RAD23A, RAD23B, RAD50, RAD54B, RAF1, RAG1, RAG2, RALA, RAPGEF1, RAPGEF2, RARA, RARB, RASA1, RASA3, RASGRF1, RASGRP3, RASGRP4, RAX, RB1, RBBP5,
RBBP7, RBCK1, RBL1, RBM14, RBM5, RBMS3, RBP4, RBPJ, RBPMS, RC3H1, RCAN1, RCAN2, RCAN3, RCOR1, RCVRN, RELA, RELB, RELN, REPS1, REST, RET, RETREG1, REV1, RFWD3, RGS3,
RGS9BP, RHO, RHOA, RHOB, RHOH, RHOJ, RHOQ, RHOU, RIC8A, RIGI, RIMBP2, RIMBP3, RIMBP3B, RIMS1, RIMS2, RIN1, RIN2, RIN3, RIOK2, RIOK3, RIPK1, RIPK2, RLF, RNASEL, RNF103,
RNF111, RNF125, RNF135, RNF144A, RNF145, RNF166, RNF168, RNF17, RNF216, RNF31, RNF38, RNF4, RNF44, RNF6, RNF8, RNGTT, ROBO1, ROBO4, ROCK1, ROCK2, ROR1, ROR2, RORA, RORB, ROS1,
RP1, RP1L1, RPGRIP1L, RPH3A, RPL10, RPL22, RPL24, RPP38, RPS6, RPS6KA2, RPS6KA3, RPS6KA4, RPS6KA6, RPS6KB1, RPS6KB2, RPS6KC1, RPS6KL1, RRAS, RRAS2, RREB1, RSF1, RTN4, RTN4R, RTN4RL1, RTN4RL2,
RTP3, RTP4, RUFY3, RUNX1, RUNX1T1, RUSC1, RUSC2, RXRA, RYK, RYR1, RYR2, RYR3, S100A4, S100B, SACK1G, SACS, SAG, SALL1, SALL3, SAMD1, SAMSN1, SAMTOR, SART1, SASH1, SASH3,
SATB1, SATB2, SBDS, SBK1, SCAF4, SCAI, SCAP, SCARA5, SCARF2, SCG2, SCGB1A1, SCN3A, SCRIB, SCYL1, SCYL2, SCYL3, SDC3, SDCBP, SDF4, SDR16C5, SECISBP2L, SELE, SELENON, SELL, SELP,
SEMA3A, SEMA3B, SEMA3C, SEMA3F, SEMA4C, SEMA4D, SEMA4F, SEMA5A, SEMA6A, SEMA7A, SEPTIN2, SEPTIN6, SERPING1, SESTD1, SETD2, SETD5, SETDB1, SF3B2, SF3B4, SFN, SFRP1, SFRP2, SFRP4, SFTPD, SGIP1,
SGK1, SGK3, SGPL1, SGSM3, SGTA, SGTB, SH2B2, SH2B3, SH2D1A, SH2D2A, SH2D3A, SH2D3C, SH2D5, SH2D6, SH2D7, SH3BP1, SH3BP2, SH3BP4, SH3D19, SH3GL1, SH3GL2, SH3GL3, SH3GLB1, SH3GLB2, SH3KBP1,
SH3PXD2A, SH3PXD2B, SH3RF1, SH3RF2, SH3RF3, SH3TC1, SH3YL1, SHANK1, SHANK2, SHANK3, SHB, SHC1, SHC3, SHC4, SHD, SHE, SHH, SHROOM1, SHROOM2, SHROOM3, SIAH1, SIK1, SIK2, SIK3, SIPA1L1,
SIRPG, SIRT1, SIT1, SIX1, SIX2, SIX4, SKAP1, SKAP2, SKI, SKIDA1, SKIL, SLA, SLA2, SLAMF1, SLAMF7, SLC11A1, SLC11A2, SLC12A2, SLC17A8, SLC1A3, SLC24A1, SLC24A2, SLC24A3, SLC24A4, SLC25A11,
SLC25A41, SLC25A5, SLC26A4, SLC2A4, SLC30A1, SLC30A5, SLC4A2, SLC6A1, SLC6A3, SLC8A1, SLC8A2, SLC8A3, SLC8B1, SLCO2B1, SLIT2, SLIT3, SLITRK1, SLITRK6, SLK, SMAD1, SMAD2, SMAD3, SMAD4, SMAD7, SMAD9,
SMAP1, SMARCA1, SMARCA4, SMARCB1, SMARCC1, SMC1A, SMC2, SMC3, SMG1, SMG9, SMO, SMPD1, SMPD2, SMPD3, SMURF1, SNAI2, SNAP91, SNCA, SND1, SNRK, SNX12, SNX17, SNX18, SNX20, SNX3,
SNX6, SNX8, SNX9, SOBP, SOCS1, SOCS2, SOCS3, SOCS4, SOCS5, SOCS6, SOCS7, SOD1, SOD2, SORBS1, SORBS2, SORBS3, SOS1, SOS2, SOWAHC, SOX1, SOX10, SOX11, SOX18, SOX2, SOX3,
SOX4, SOX5, SOX6, SOX8, SOX9, SP1, SP100, SP110, SP2, SP3, SP4, SPACA3, SPACA5, SPAG9, SPARC, SPAST, SPATA13, SPEF2, SPG21, SPHK1, SPHK2, SPI1, SPINK5, SPN, SPOCK1,
SPOCK2, SPOCK3, SPON2, SPP1, SPRED1, SPRY2, SPTA1, SPTAN1, SPTBN1, SPTBN2, SPTBN4, SQSTM1, SRC, SRCAP, SRCIN1, SRF, SRGAP1, SRGAP2, SRGAP3, SRI, SRMS, SRPK1, SRPK2, SRPX2, SS18,
SSH1, SSH3, ST8SIA1, STAB1, STAC, STAC2, STAC3, STAM, STAM2, STAMBP, STAR, STAT1, STAT2, STAT3, STAT4, STAT5A, STAT5B, STAT6, STEAP2, STEAP3, STEAP4, STIM1, STIM2, STK10, STK11,
STK16, STK17B, STK24, STK25, STK3, STK31, STK32B, STK32C, STK33, STK35, STK36, STK38, STK38L, STK39, STK4, STK40, STKLD1, STMN3, STRADA, STRADB, STRBP, STRC, STS, STUB1, STX11,
STXBP1, STXBP3, STYK1, SUMO1, SUMO2, SUPT5H, SUPT6H, SUV39H1, SUV39H2, SWAP70, SYK, SYNCRIP, SYNJ1, SYNJ2, SYNPO2, SYT1, SYTL2, SYVN1, TAB2, TAB3, TAC1, TACR1, TACR3, TAF1, TAF11,
TAF3, TAF4, TAF5, TAF8, TAF9, TAL1, TAMALIN, TAOK1, TAOK2, TAOK3, TAP1, TAP2, TAPBP, TARDBP, TAS1R2, TAS1R3, TAS2R14, TAS2R16, TAS2R43, TBC1D20, TBCE, TBCK, TBK1, TBL1X, TBP,
TBR1, TBX1, TBX19, TBX21, TBX3, TBX5, TCAP, TCF3, TCF7, TCF7L2, TCIRG1, TCN1, TCN2, TDRD1, TDRD3, TDRD7, TEC, TECPR1, TECTA, TEK, TENM1, TERF1, TESK2, TEX14, TFAP4,
TFCP2L1, TFEC, TFG, TFR2, TGFB1, TGFB1I1, TGFB2, TGFB3, TGFBR1, TGFBR2, TGFBR3, TGOLN2, TH, THBD, THBS1, THBS4, THEMIS, THOC1, THOC2, THRA, THY1, TIAM1, TICAM1, TIE1, TIGD5,
TIGIT, TIMM9, TIMP2, TIMP3, TIMP4, TJP1, TJP2, TLK1, TLK2, TLN1, TLR1, TLR2, TLR3, TLR4, TLR5, TLR7, TLR9, TLX2, TLX3, TMC1, TMEFF1, TMEM132A, TMEM185A, TMEM67, TMIE,
TMOD2, TMPO, TMPRSS11B, TMPRSS11F, TMPRSS15, TMUB1, TMUB2, TMX1, TNF, TNFAIP1, TNFRSF11A, TNFRSF11B, TNFRSF14, TNFRSF1A, TNFRSF1B, TNFRSF4, TNFSF11, TNFSF12, TNFSF13, TNFSF13B, TNFSF14, TNFSF4, TNIK, TNK1, TNK2,
TNKS2, TNN, TNNI3K, TNNT1, TNR, TNRC6A, TNS1, TNS2, TNS3, TOB2, TOLLIP, TOM1L1, TOMM34, TOP1, TOP2B, TOPBP1, TOR1A, TOR1AIP1, TOR1B, TOX, TP53, TP53BP2, TP63, TP73, TPCN1,
TPCN2, TPM1, TPR, TPRN, TPSAB1, TPSB2, TPST1, TPST2, TPT1, TPTE, TRAF1, TRAF2, TRAF3IP2, TRAF4, TRAF5, TRAF6, TRAFD1, TRAIP, TRAT1, TREML1, TREML2, TRERF1, TRIB1, TRIB2, TRIB3,
TRIM13, TRIM22, TRIM23, TRIM24, TRIM25, TRIM28, TRIM39, TRIM46, TRIO, TRIOBP, TRIP10, TRMO, TRPA1, TRPC1, TRPC3, TRPC4, TRPC5, TRPC6, TRPC7, TRPM1, TRPM2, TRPM3, TRPM4, TRPM6, TRPM7,
TRPM8, TRPV1, TRPV2, TRPV3, TRPV4, TRPV5, TRPV6, TSC1, TSG101, TSHR, TSHZ3, TSKS, TSNAX, TSPAN12, TSPAN2, TSPAN5, TSPAN6, TTBK2, TTC1, TTL, TTLL1, TTLL3, TUB, TUBA1B, TUBA4A,
TUBB2B, TULP1, TULP3, TULP4, TUSC3, TUT4, TWIST1, TWSG1, TXK, TXNIP, TYK2, TYRO3, UACA, UBASH3A, UBB, UBC, UBD, UBE2A, UBE2B, UBE2I, UBE2N, UBE3A, UBFD1, UBL7, UBN1,
UBQLN2, UBR2, UBR3, UBR4, UBTD2, UCKL1, UGT1A1, UGT8, UHMK1, UHRF2, UIMC1, ULK1, ULK2, ULK3, ULK4, UNC119, UNC13D, UNC45A, UNC5A, UNC5B, UNC5C, UNC93B1, UNCX, URI1, USF1,
USF2, USH1C, USH1G, USH2A, USP11, USP33, USP7, USP8, UTS2R, VAC14, VAMP7, VANGL2, VAPB, VASH1, VASP, VAV1, VAV2, VAV3, VAX1, VCAM1, VCAN, VCL, VCP, VCPIP1, VDAC1,
VDR, VEGFA, VEGFB, VEGFC, VEGFD, VHL, VIM, VLDLR, VNN2, VPS13A, VPS4B, VPS50, VPS9D1, VRK1, VRK2, VRK3, VSIG4, VTN, VWF, WAPL, WARS1, WAS, WASF1, WASF2, WASL,
WBP11, WBP2NL, WDR1, WDR11, WDR44, WDR47, WDR48, WFS1, WHRN, WIPF1, WNK1, WNK2, WNK3, WRN, WT1, WWC1, WWP1, WWP2, XCR1, XPO1, XRCC1, XRCC2, XRCC4, XRCC6, XYLT1,
YBX3, YES1, YOD1, YTHDC1, YWHAB, YWHAE, YWHAG, YWHAH, YWHAQ, YWHAZ, ZAP70, ZBTB16, ZBTB32, ZBTB35, ZC3H7B, ZC3HAV1, ZCCHC14, ZDHHC17, ZEB1, ZEB2, ZFP36, ZFP36L2, ZFP91, ZFYVE16, ZIC1,
ZIC5, ZMYND11, ZMYND8, ZNF106, ZNF175, ZNF280D, ZNF3, ZNF354A, ZNF507, ZNF518A, ZNF521, ZNF532, ZNF592, ZNFX1, ZYX
